CFPAC-1
Homo sapiens, Harmonizome dataset Sanger Dependency Map Cancer Cell Line Proteomics

cell line derived from Pancreatic Carcinoma Metastasis (Cell Model Passports, SIDM00130)

Link: https://cellmodelpassports.sanger.ac.uk/passports/SIDM00130
Set type: cell line
Association: gene-cell line associations by differential expression of genes across cell lines
Measurement: protein expression by mass spectrometry

Higher abundance (95):
- ACBD5 (acyl-CoA binding domain containing 5)
- ACP6 (acid phosphatase 6, lysophosphatidic)
- ACSL5 (acyl-CoA synthetase long chain family member 5)
- AKAP1 (A-kinase anchoring protein 1)
- ANKHD1 (ankyrin repeat and KH domain containing 1)
- ANXA4 (annexin A4)
- APLP2 (amyloid beta precursor like protein 2)
- APOL2 (apolipoprotein L2)
- APP (amyloid beta precursor protein)
- ASPH (aspartate beta-hydroxylase)
- B4GALT4 (beta-1,4-galactosyltransferase 4)
- C2CD5 (C2 calcium dependent domain containing 5)
- CD47 (CD47 molecule)
- CISD2 (CDGSH iron sulfur domain 2)
- CLMN (calmin)
- COQ3 (coenzyme Q3, methyltransferase)
- CP (ceruloplasmin)
- CRACR2B (calcium release activated channel regulator 2B)
- CRYZ (crystallin zeta)
- CUL5 (cullin 5)
- DCAF16 (DDB1 and CUL4 associated factor 16)
- DCP1A (decapping mRNA 1A)
- DENND2A (DENN domain containing 2A)
- DHRS4 (dehydrogenase/reductase 4)
- ECHS1 (enoyl-CoA hydratase, short chain 1)
- ENDOD1 (endonuclease domain containing 1)
- ERLIN2 (ER lipid raft associated 2)
- EXD2 (exonuclease 3'-5' domain containing 2)
- EXOSC3 (exosome component 3)
- FAM3C (FAM3 metabolism regulating signaling molecule C)
- FRRS1 (ferric chelate reductase 1)
- FUT8 (fucosyltransferase 8)
- GNB1L (G protein subunit beta 1 like)
- GNPDA1 (glucosamine-6-phosphate deaminase 1)
- GOLM1 (golgi membrane protein 1)
- HACD3 (3-hydroxyacyl-CoA dehydratase 3)
- HMGA1 (high mobility group AT-hook 1)
- HMGN1 (high mobility group nucleosome binding domain 1)
- HSD17B8 (hydroxysteroid 17-beta dehydrogenase 8)
- INF2 (inverted formin 2)
- IRGQ (immunity related GTPase Q)
- ITPR3 (inositol 1,4,5-trisphosphate receptor type 3)
- IVL (involucrin)
- LCN2 (lipocalin 2)
- LPCAT4 (lysophosphatidylcholine acyltransferase 4)
- MBP (myelin basic protein)
- MEN1 (menin 1)
- MMP7 (matrix metallopeptidase 7)
- MOCS2 (molybdenum cofactor synthesis 2)
- MPV17 (mitochondrial inner membrane protein MPV17)
- MRPL40 (mitochondrial ribosomal protein L40)
- MUC1 (mucin 1, cell surface associated)
- NELFCD (negative elongation factor complex member C/D)
- NLRP2 (NLR family pyrin domain containing 2)
- NSUN5 (NOP2/Sun RNA methyltransferase 5)
- NUS1 (NUS1 dehydrodolichyl diphosphate synthase subunit)
- NYX (nyctalopin)
- OCIAD1 (OCIA domain containing 1)
- PARD3 (par-3 family cell polarity regulator)
- PICALM (phosphatidylinositol binding clathrin assembly protein)
- PIP4K2B (phosphatidylinositol-5-phosphate 4-kinase type 2 beta)
- POLR3A (RNA polymerase III subunit A)
- POU2F1 (POU class 2 homeobox 1)
- PRDX3 (peroxiredoxin 3)
- PROM1 (prominin 1)
- PTPMT1 (protein tyrosine phosphatase mitochondrial 1)
- RAB35 (RAB35, member RAS oncogene family)
- RAB3GAP1 (RAB3 GTPase activating protein catalytic subunit 1)
- RDH11 (retinol dehydrogenase 11)
- RMDN3 (regulator of microtubule dynamics 3)
- SGPL1 (sphingosine-1-phosphate lyase 1)
- SLC12A2 (solute carrier family 12 member 2)
- SLC20A2 (solute carrier family 20 member 2)
- SLC35B2 (solute carrier family 35 member B2)
- SLC4A4 (solute carrier family 4 member 4)
- SLIT1 (slit guidance ligand 1)
- SNAPC4 (small nuclear RNA activating complex polypeptide 4)
- SNX4 (sorting nexin 4)
- SPCS2 (signal peptidase complex subunit 2)
- SPCS3 (signal peptidase complex subunit 3)
- SPPL2A (signal peptide peptidase like 2A)
- SPTLC2 (serine palmitoyltransferase long chain base subunit 2)
- SYNE2 (spectrin repeat containing nuclear envelope protein 2)
- SYVN1 (synoviolin 1)
- TACC1 (transforming acidic coiled-coil containing protein 1)
- TECR (trans-2,3-enoyl-CoA reductase)
- TIMP1 (TIMP metallopeptidase inhibitor 1)
- TM9SF3 (transmembrane 9 superfamily member 3)
- TMX1 (thioredoxin related transmembrane protein 1)
- TP53BP1 (tumor protein p53 binding protein 1)
- TRBV7-6 (T cell receptor beta variable 7-6)
- TRIM27 (tripartite motif containing 27)
- TRUB1 (TruB pseudouridine synthase family member 1)
- UBXN4 (UBX domain protein 4)
- USP9X (ubiquitin specific peptidase 9 X-linked)

Lower abundance (99):
- SUZ12 (SUZ12 polycomb repressive complex 2 subunit)
- POLE3 (DNA polymerase epsilon 3, accessory subunit)
- UIMC1 (ubiquitin interaction motif containing 1)
- EIF2D (eukaryotic translation initiation factor 2D)
- AFG3L2 (AFG3 like matrix AAA peptidase subunit 2)
- MOCS3 (molybdenum cofactor synthesis 3)
- NTMT1 (N-terminal Xaa-Pro-Lys N-methyltransferase 1)
- SRPK1 (SRSF protein kinase 1)
- UBR5 (ubiquitin protein ligase E3 component n-recognin 5)
- TM7SF2 (transmembrane 7 superfamily member 2)
- SNU13 (small nuclear ribonucleoprotein 13)
- ELMO2 (engulfment and cell motility 2)
- CRELD1 (CRELD disulfide isomerase 1)
- CD99L2 (CD99 molecule like 2)
- CEBPE (CCAAT enhancer binding protein epsilon)
- ZNF566 (zinc finger protein 566)
- TRIM29 (tripartite motif containing 29)
- ARHGAP9 (Rho GTPase activating protein 9)
- HAS1 (hyaluronan synthase 1)
- SUPT20HL1 (SUPT20H like 1)
- UBQLN4 (ubiquilin 4)
- KIF16B (kinesin family member 16B)
- GEMIN6 (gem nuclear organelle associated protein 6)
- GCLM (glutamate-cysteine ligase modifier subunit)
- AASDHPPT (aminoadipate-semialdehyde dehydrogenase-phosphopantetheinyl transferase)
- OARD1 (O-acyl-ADP-ribose deacylase 1)
- XXYLT1 (xyloside xylosyltransferase 1)
- SEC13 (SEC13 homolog, nuclear pore and COPII component)
- TK1 (thymidine kinase 1)
- EPN2 (epsin 2)
- IFT140 (intraflagellar transport 140)
- EXOSC8 (exosome component 8)
- TMEM115 (transmembrane protein 115)
- LUZP1 (leucine zipper protein 1)
- BRCA2 (BRCA2 DNA repair associated)
- THOC1 (THO complex subunit 1)
- ERCC6L (ERCC excision repair 6 like DNA helicase)
- NUBP2 (NUBP iron-sulfur cluster assembly factor 2, cytosolic)
- STRAP (serine/threonine kinase receptor associated protein)
- FARP2 (FERM, ARH/RhoGEF and pleckstrin domain protein 2)
- MAPK15 (mitogen-activated protein kinase 15)
- EPS8L1 (EPS8 signaling adaptor L1)
- LRRK1 (leucine rich repeat kinase 1)
- USP14 (ubiquitin specific peptidase 14)
- LIG3 (DNA ligase 3)
- POLR1G (RNA polymerase I subunit G)
- MLF2 (myeloid leukemia factor 2)
- COPS7A (COP9 signalosome subunit 7A)
- OSBP (oxysterol binding protein)
- NCKIPSD (NCK interacting protein with SH3 domain)
- AIDA (axin interactor, dorsalization associated)
- TIMM44 (translocase of inner mitochondrial membrane 44)
- MEF2D (myocyte enhancer factor 2D)
- FARP1 (FERM, ARH/RhoGEF and pleckstrin domain protein 1)
- EIF3M (eukaryotic translation initiation factor 3 subunit M)
- BCR (BCR activator of RhoGEF and GTPase)
- MIR513A1 (microRNA 513a-1)
- ANTXR2 (ANTXR cell adhesion molecule 2)
- KPNA1 (karyopherin subunit alpha 1)
- NUDT2 (nudix hydrolase 2)
- HSPH1 (heat shock protein family H (Hsp110) member 1)
- NAA50 (N-alpha-acetyltransferase 50, NatE catalytic subunit)
- NFRKB (nuclear factor related to kappaB binding protein)
- PDS5B (PDS5 cohesin associated factor B)
- UBQLN1 (ubiquilin 1)
- NAP1L1 (nucleosome assembly protein 1 like 1)
- DHX29 (DExH-box helicase 29)
- ATXN10 (ataxin 10)
- TRAPPC8 (trafficking protein particle complex subunit 8)
- POLR2B (RNA polymerase II subunit B)
- LOC101926989
- GOLGA3 (golgin A3)
- PGP (phosphoglycolate phosphatase)
- RIC8A (RIC8 guanine nucleotide exchange factor A)
- MORC3 (MORC family CW-type zinc finger 3)
- TAF6 (TATA-box binding protein associated factor 6)
- KIF15 (kinesin family member 15)
- NUP133 (nucleoporin 133)
- UBE2A (ubiquitin conjugating enzyme E2 A)
- BYSL (bystin like)
- TOR3A (torsin family 3 member A)
- INTS7 (integrator complex subunit 7)
- RIN1 (Ras and Rab interactor 1)
- PYGO2 (pygopus family PHD finger 2)
- NAA10 (N-alpha-acetyltransferase 10, NatA catalytic subunit)
- OGFOD1 (2-oxoglutarate and iron dependent oxygenase domain containing 1)
- MME (membrane metalloendopeptidase)
- POP1 (POP1 ribonuclease P/MRP subunit)
- ZMYM4 (zinc finger MYM-type containing 4)
- VPS4A (vacuolar protein sorting 4 homolog A)
- SIKE1 (suppressor of IKBKE 1)
- DNAJC21 (DnaJ heat shock protein family (Hsp40) member C21)
- PEX19 (peroxisomal biogenesis factor 19)
- COMMD9 (COMM domain containing 9)
- FKBP4 (FKBP prolyl isomerase 4)
- DHX37 (DEAH-box helicase 37)
- PWP1 (PWP1 homolog, endonuclein)
- NAA20 (N-alpha-acetyltransferase 20, NatB catalytic subunit)
- VAC14 (VAC14 component of PIKFYVE complex)
